Organism: Bos taurus
Source: Gene Ontology annotations
Aspect: biological process
Evidence codes: IBA biological aspect of ancestor; IEA electronic annotation; ISS sequence or structural similarity

Genes annotated directly (3):
- BANF1 (barrier to autointegration nuclear assembly factor 1): involved in, IBA
- BANF2 (BANF family member 2): involved in, IBA
- MYC (MYC proto-oncogene, bHLH transcription factor): involved in, ISS; IEA

Genes annotated directly: involved in, IEA (25):
G3MYU8 SMC5 HASPIN CIP2A WAPL SMC1B NPPC PRM2 NDC80 CENPT A0AAA9SQD9 RAD50 GEM SMC1A YY1 SMC4 SMC3 SMCHD1 TERF1 RB1 A0ABI0NX70 SMC2 PTTG1 INO80 CENPC

Further genes annotated to more specific terms (252):
A0A3Q1LIK2, A0A3Q1LMR9, A0A3Q1M588, A0A3Q1NKE0, A0ACM8Q8X2, ABL1, ABRAXAS1, ABRAXAS2, ACD, ACTL6A, AKAP8, AKAP8L, ANKRD53, APEX1, ARHGEF10, ATM, ATR, AURKB, AXIN2, BAG6, BCCIP, BLM, BRCA2, BUB1B, C10H14orf39,
C3H1orf146, CCDC61, CCNB1, CDK2, CDT1, CENPA, CENPE, CENPH, CENPI, CENPK, CENPN, CENPO, CENPP, CENPW, CENPX, CHAMP1, CHEK2, CHMP1B, CHMP3, CHMP4A, CHMP4C, CHMP5, CHMP6, CHTF8, CTC1,
CUL3, DCLRE1B, DIS3L2, DMC1, DNA2, DSCC1, DSP, E1BMK2, EME2, EML3, EML4, ERCC1, ERCC3, ERCC4, ERN2, ESCO1, ESPL1, FANCD2, FBXO4, FBXW7, GAR1, H1-0, H1-1, H1-10, H1-2,
H1-3, H1-4, H1-7, H1-8, H1-9, H3-3A, H3-3D, H3-4, H3-5, HDAC8, HJURP, HMBOX1, HMGB1, HMGB2, HMGB3, HORMAD1, HORMAD2, IHO1, INO80C, ITGB3BP, KASH5, KATNB1, KIF11, KIF14, KIF18A,
KIF18B, KIF22, KIF2A, KIF2C, KIF3B, KIF3C, KIF4A, KIFC1, KMT5A, KNSTRN, KNTC1, KPNB1, LATS1, LDB1, LOC101904477, LOC101906134, LOC132344360, LOC132345077, LOC613345, LOC781224, LRRC34, LSM14A, MAP10, MAPRE1, MAU2,
MCMBP, MEI4, MEIKIN, MEIOC, MIS12, MIS18A, MISP, MSH2, MSH3, MSH5, MUS81, MZT1, NAA50, NASP, NBN, NCAPD2, NCAPD3, NCAPG, NCAPG2, NCAPH, NCAPH2, NFRKB, NHP2, NIPBL, NSL1,
NSMCE2, NUDC, NUP107, NUP133, NUP155, NUP160, NUP62, NUP98, NUSAP1, OIP5, PCID2, PCNA, PDS5A, PDS5B, PHF13, PIF1, PLK1, POGZ, POT1, PPP1CA, PPP2R1A, PPP2R5D, PRICKLE1, PRKDC, PSMC3IP,
PSRC1, PTGES3, RACGAP1, RAD21, RAD21L1, RAD51, RAD51C, RAD51D, RAE1, RAN, REC8, RECQL4, RHOA, RIF1, RNF212B, RRS1, RTEL1, RUVBL1, RUVBL2, SEH1L, SGO1, SGO2, SHOC1, SIRT7, SKA1,
SKA2, SKA3, SKP1, SLX1A, SLX4, SPAG5, SPATA22, SPDL1, SPICE1, STAG1, STAG2, STAG3, STN1, SUGT1, SYCE1, SYCE1L, SYCE3, SYCP1, TEP1, TERB1, TERB2, TERF2, TERF2IP, TERT, TEX11,
TEX12, TEX14, TEX15, TFPT, TINF2, TOP1, TOP2A, TOP2B, TOP3A, TOP3B, TPX2, TRIP13, TTK, TUBG1, TUBG2, VPS4A, VPS4B, WRAP53, WRAP73, WRN, XRCC3, XRCC5, XRCC6, ZNF365, ZNF524,
ZW10, ZWINT

GO term: chromosome organization
A process that is carried out at the cellular level that results in the assembly, arrangement of constituent parts, or disassembly of chromosomes, structures composed of a very long molecule of DNA and associated proteins that carries hereditary information. This term covers covalent modifications at the molecular level as well as spatial relationships among the major components of a chromosome.
Identifier: GO:0051276
Synonyms: chromosome organisation; DNA condensation
Parent terms: is a organelle organization
Child terms with annotated genes: sister chromatid segregation (104); transcription-dependent tethering of RNA polymerase II gene DNA at nuclear periphery (8); sister chromatid cohesion (33); chromosome condensation (24); telomere organization (58); maintenance of DNA repeat elements (3); kinetochore organization (31); chromosome organization involved in meiotic cell cycle (33); synaptonemal complex organization (16); DNA conformation change (13); broken chromosome clustering (1)
